Organism: Caenorhabditis elegans
Source: WormEnrichr library Coexpression Predicted GO Cellular Component 2018
Set type: genes predicted for the term from their co-expression with genes already linked to it

Genes (100):
ani-1, apc-1, apc-17, apr-1, aspm-1, bath-42, cdc-25.1, cdk-1, cfp-1, cid-1, cku-70, cpb-3, cup-5, drp-1, drsh-1, edc-3, efl-1, eri-1, F40F8.11, fbxl-2, gld-3, glh-3, glp-1, gon-14, gon-4,
hcf-1, hcp-1, him-1, him-17, hira-1, hop-1, hsr-9, icp-1, ifet-1, ify-1, imb-2, imp-1, isw-1, kin-18, lag-1, lex-1, lig-1, lin-35, lrr-1, mcm-3, mcm-4, meg-1, meg-2, mes-1, met-2,
mex-5, mex-6, mre-11, msh-2, nasp-2, nfi-1, npp-10, npp-15, ntl-2.2, orc-1, patr-1, plk-1, pold-1, pole-1, prp-8, rad-50, rcor-1, rpa-1, rpb-2, scc-2, sel-10, sftb-1, sin-3, smc-3, smc-4,
smc-6, spd-2, spd-5, spn-4, srgp-1, sumv-1, T07F8.4, tbc-2, tftc-3, tim-1, tlk-1, tra-2, uba-1, ubq-1, ubr-5, ulp-1, ulp-2, unc-40, usip-1, usp28, wago-1, wee-1.3, ythc-2, zen-4, zyg-9

Set: RNA polymerase III transcription factor complex (GO:0090576)
